Organism: Xenopus tropicalis
Source: Gene Ontology annotations
Aspect: biological process
Evidence codes: IBA biological aspect of ancestor

Genes annotated directly (1):
- washc5 (WASH complex subunit 5): involved in, IBA

Further genes annotated to more specific terms (13):
- gmfb (glia maturation factor, beta)
- wasf3 (WAS protein family member 3)
- carmil1 (capping protein regulator and myosin 1 linker 1)
- arfip2 (ARF interacting protein 2)
- LOC100491722
- carmil3 (capping protein regulator and myosin 1 linker 3)
- arpin
- arfip1 (ARF interacting protein 1)
- gmfg (glia maturation factor, gamma)
- wasf1 (WASP family member 1)
- pick1 (protein interacting with PRKCA 1)
- ap1ar (adaptor related protein complex 1 associated regulatory protein)
- wasf2 (WAS protein family member 2)

GO term: regulation of actin nucleation
Any process that modulates the frequency, rate or extent of actin nucleation, the initial step in the formation of an actin filament in which actin monomers combine to form a new filament.
Identifier: GO:0051125
Parent terms: is a regulation of actin filament organization
Regulates: regulates actin nucleation
Child terms with annotated genes: regulation of Arp2/3 complex-mediated actin nucleation (12); negative regulation of actin nucleation (3); positive regulation of actin nucleation (3)
